# RHOXF2 (Rhox homeobox family member 2)

Organism: Homo sapiens
Source: ChEA3 tissue library, endocrine glands
Content: genes co-expressed with the factor in samples of this tissue

Co-expressed genes (300):
LHX9, MARCKSL1P2, TNNT2, CREG2, PINLYP, EIF3EP2, BRIP1, GPATCH11, BST1, KIAA1210, CNTLN, PDZD7, FAR2P3, FBXW12, SLC35B4, DDX50P1, ZC3H12D, AC013262.1, TTLL9, ZNF268, RP11-153I24.5, FFAR2, PLEKHS1, KHDC1, CLSPN,
RPL31P50, RP11-805L22.2, NPM3, ACOXL, FCN1, ZNF157, RP11-169L17.3, ADAM3A, ISLR2, ING2, RP11-465I4.3, AC005740.3, RPL12P7, ATP8B5P, C1orf146, NPHS2, AC005077.7, HCN1, SHOX, PLPPR4, PARP11, RPL12P26, UGT1A1, EIF4BP2, GALNTL5,
RP11-510I6.2, CLVS1, RP11-603K19.1, NR2E1, NCF4, PRR7, MYADML, TECRP1, NOL9, ZNF576, MALRD1, RPP21, PCDHGA5, RPH3A, NIFKP4, GP2, CIBAR1P2, SLC68A1, ZNF8, PLAC9, NAGK, AARS2, MYO3B, CEP112, GPR85,
GSG1, SPECC1L-ADORA2A, PDSS2, RPL7P9, ATAD3C, NR1I3, AC136289.1, RP11-354K4.1, BCL11A, PLPPR2, CIART, MIDEAS, MTHFD2P1, TMEM119, HEATR5B, RP11-646D13.1, FAM27E3, SPATA32, WFDC8, LRAT, SLC60A1, CFAP206, ZNF724, PAEP, LIPH,
ZNF876P, CCL15, SLITRK2, ACSM2B, RP11-44M6.3, HSD17B7, SLC35F1, SLIRP-OT1, P2RX5-TAX1BP3, SERAC1, PLA2G4E, SLC8B1, BCDIN3D, C20orf144, SLC9A4, RP5-928E24.4, STOML1, QPCTL, GPR82, C12orf43, MNS1, NEUROD2, RPL10P3, NALCN, MIXL1,
RPL34P31, CDYL, ZNF26, FAM86DP, MS4A7, FANCC, Z97634.3, CDH7, CFAP299, PRRT2, CDH18, RPP14, BCORP1, TTC39C, HEATR3, CYP8B1, APBA2, AL049794.1, DFFA, RP11-77I22.4, HVCN1, NPM1P40, FAM227B, TRIM39, LRRC69,
PPIAP11, GNG7, GCSHP5, FAM124A, MORN3, ZNF260, PARPBP, ZYG11A, MICB, SLC25A48, ZNF570, DCLRE1C, GRM6, BTN3A2, IQANK1, RPL12P1, PDGFA, GCSH, ZNF540, CATSPERB, AGMO, CDKL5, AC007679.1, RP4-569D19.5, DPP6,
BRD4, ANKS3, AC006509.7, MSR1, GPM6A, ZNF302, SCYL3, IGFLR1, CD27, CLDN11, RNF121, CARMIL1, HEPACAM, RPL34P27, GFOD1, RP11-333E13.4, INSYN1, CSF3R, CTD-2521M24.4, PLAG1, CORO2A, TMEM169, LRRIQ1, RP11-621K7.1, RBM22P2,
LRRC34, EXPH5, KLHDC8B, NCALD, RASGEF1B, PAN3, DNMT3A, KCNAB3, FGF23, SLC36A3, LPAR4, METTL2A, MIX23, TNFSF13B, CTC-281F24.3, KLHL6, ATP1B2, LCMT2, AC000367.1, ISG20, INPP5E, HSD17B1, KLF8, NANP, AJUBA,
HAX1, ZNF880, TENT4B, VWA5B1, LIN28B, ANKS1B, ZC3H8, FARSB, CTC-479C5.12, NTAN1, EYA1, DIS3L, PPM1K, NMD3, PPM1N, KCNE3, APOOL, MSH5, SP110, PRRG3, ITGAD, ZNF843, RP11-38O23.4, NUP43, SCRN3,
SRGAP1, ZNF383, NKX3-1, SAG, GMFB, KAT7, SCNM1, SLC2A11, TECR, CRB1, GS1-184P14.2, PIGBOS1, RAD54L2, ZNF66, TTLL7, LZTS2, SFXN1, TYW2, ERCC4, PPP1R27, ZNF674, UBE2N, USP8, POLR1D, DGKB,
ACTR10, RPL23AP15, ATP6V0A2, RNF152, VRK3, ZNF212, XPNPEP3, CMBL, UTP6, GBP1P1, PFAS, IGHVII-30-43, MARCHF6, ZNF688, MTBP, TRMT2B, SEPTIN12, TEX11, TANGO2, ZBTB8B, CYP2B6, SLC35E2A, NOVA1, GCNT4, SLC30A4
